Organism: Rattus norvegicus
Source: Rat Genome Database disease ontology annotations
Evidence codes: ISO sequence orthology; ISS sequence or structural similarity

Genes annotated directly (1):
- Aff3 (ALF transcription elongation factor 3): ISO from OMIM; ISO from ClinVar PMID:25741868; ISS from MouseDO

Disease: KINSSHIP syndrome
A syndrome characterized by developmental delay, impaired intellectual development, seizures, mesomelic dysplasia, dysmorphic facial features, horseshoe or hypoplastic kidney, and failure to thrive that has material basis in heterozygous mutation in the AFF3 gene on chromosome 2q11.2.
Identifier: DOID:0112383
Synonyms: AFF3-RELATED CONDITION; horseshoe KIdney, Nievergelt/Savarirayan mesomelic dysplasia, Seizures, Hypertrichosis, impaired Intellectual development, Pulmonary involvement; KINS; MESOMELIC DYSPLASIA, AFF3-RELATED; MESOMELIC DYSPLASIA, STEICHEN-GERSDORF TYPE
Parent terms: is a autosomal dominant disease; is a intellectual disability; is a epilepsy; is a syndrome; is a Developmental Disabilities; is a Mesomelic Dysplasia
